GO0008045 motor axon guidance
Mus musculus, miEAA, miRWalk GO mature

microRNAs (21):
mmu-let-7b-5p, mmu-miR-124-3p, mmu-miR-128-3p, mmu-miR-136-5p, mmu-miR-140-5p, mmu-miR-149-5p, mmu-miR-150-5p, mmu-miR-15a-5p, mmu-miR-17-5p, mmu-miR-181a-5p, mmu-miR-223-3p, mmu-miR-27b-3p, mmu-miR-301b-3p, mmu-miR-30e-5p, mmu-miR-324-3p, mmu-miR-340-5p, mmu-miR-34a-5p, mmu-miR-34b-5p, mmu-miR-3960, mmu-miR-425-5p, mmu-miR-9-5p
